Organism: Homo sapiens
Source: Enrichr library Orphanet Augmented 2021
Set type: genes associated with a disease
Resource: http://www.orphadata.org/

Genes (101):
COX7A1, RTL8C, IL17RC, BGN, PLPP1, LDOC1, MAP1LC3A, PCDHGA2, ATOH8, HSPB2, ZBTB47, BMERB1, FBXO32, TK2, CNRIP1, RAB11FIP5, SNED1, NBL1, HSPB6, PODN, MXRA8, CSRP1, AQP1, FAM50B, CLEC14A,
AMIGO1, COL5A3, CRIP2, FBLN2, LTBP3, TCEAL3, NFIX, THRA, CLEC3B, SOD3, C1R, TGFB3, APOD, THBS2, TOM1L2, COL6A2, EPHX1, LYNX1, SMPD1, CRAT, ZCCHC24, GAS6, CFH, HTRA1, PINK1,
ZBTB4, C6orf89, LMOD1, PCDHGA7, SNX21, IGFBP7, ISLR, CALCOCO1, ST6GALNAC6, PPP1R3C, CRYAB, CD81, IGFBP3, C1QTNF5, ENG, IGSF8, CTSF, PDK2, NRBP2, COPZ2, TEF, MAPRE3, DKK3, GGT7, SHISA4,
NNMT, PNPLA7, KLF9, COL6A1, PTGDS, TUSC1, C1S, FMOD, CD99L2, CYGB, TSPYL5, TNS2, FIBIN, ZNF358, NFIC, SELENOM, VEGFB, RGS11, ME3, HDAC11, TLE2, DPT, SNTA1, ZNF300P1, SGCD,
PCDHGA3

Gene list: CLN13 disease ORPHA:352709
